Organism: Mus musculus
Source: miEAA, miRTarBase mature

microRNAs (11):
mmu-miR-199a-5p, mmu-miR-466q, mmu-miR-669c-3p, mmu-miR-466f-3p, mmu-miR-467f, mmu-miR-145a-5p, mmu-miR-7013-3p, mmu-miR-5098, mmu-miR-323-3p, mmu-miR-3618-3p, mmu-let-7b-5p

microRNA set: Crem
